Organism: Mus musculus (genes given as human orthologs)
Source: Harmonizome dataset Allen Brain Atlas Adult Mouse Brain Tissue Gene Expression Profiles
Set type: tissue
Association: gene-tissue associations by differential expression of gene across tissues
Measurement: gene expression by in situ hybridization

High expression (554):
EEF2KMT, ANKRD2, RXFP3, ITGB6, SERINC4, GALNT5, C4orf33, HOGA1, SHCBP1L, IL27RA, IFI44L, EPO, ZBTB5, ADAM21, SELP, TLR9, CYYR1, LIMK1, TNFRSF13C, GRAMD1A, SYCE3, GPR50, MAP1S, MOSPD2, LGALS12,
RALB, REV3L, CUTC, ORMDL1, CFAP77, PROM1, MAGOHB, TNFRSF10A, LRRC10, PSPN, PALS2, PSMG1, ULK3, TFR2, ITGAD, ARHGAP27, NDFIP1, TFAP2E, EIF4EBP1, AMHR2, ASPM, NEMP2, ZNF655, NENF, UCN3,
DICER1, PMCH, YOD1, CYP1A1, WTIP, ZNF519, ATXN7L3B, TCEA3, SPN, DARS2, SLC22A24, MCEMP1, XIRP2, RNF186, MCM4, RD3, ZBTB33, CEP68, BRD1, ITGA10, OXT, PAPLN, HOXA10, CDK5RAP3, ADCY7,
USP29, GNB3, PKD1L1, TMEM258, BCAP29, TLL2, URI1, PHRF1, CPSF4, VAX1, PUS7, PEX3, CCL24, PHF13, CLEC4G, OIT3, GPX1, DDX55, THAP4, USHBP1, TEX22, DAPL1, LRRC15, FAM53C, NAGS,
IBA57, CISH, CLDND2, TYW1, GPR139, KLHL21, OR4M1, ZMYM5, SYPL2, RASSF1, TLX2, RMDN2, SLC37A1, MTX2, XRRA1, OR2T8, ZSCAN20, SMAD5, SHE, AP1G2, RAB27B, PCDH18, WNT16, PRPF4, NEUROG3,
SLC44A2, C14orf39, MRM2, ALPK3, SZRD1, KLHL25, TNFAIP3, RAB39B, DEDD, ALDH3B1, GART, NRXN1, TSKU, GALR1, CD163, NIPAL4, FOXM1, RDH12, PITHD1, GPALPP1, COL6A6, COX19, OTP, SLIRP, CPA5,
ASCL2, CDR2L, WFDC5, NAA16, GPR3, PIK3IP1, CES3, ATOH1, ASIC3, MRPL50, NTPCR, COLEC11, CPT1B, ANKRD65, ZNF407, LIN28B, SART1, SIM1, PCDH8, PRPF38A, CLEC1B, ASB7, CHD1L, TBC1D10C, AP1S3,
DOCK6, HM13, CPB2, CYTIP, AIMP1, TRAPPC14, CPLANE1, VWC2, ERN1, XPC, RNASE13, TOP3A, SIGIRR, FEZF1, EMC8, ZNF35, LPAR5, FAIM, BAG2, CLDN17, CMTR1, RNASE6, CAPN6, TOPORS, CANX,
ZNF112, ADAMTS18, CD207, PLA2G4F, PGLS, DNAJB8, GALC, GLT6D1, TP73, GALNS, CCT5, PAK1IP1, TMED1, MMRN1, MTTP, TPO, EBF2, GPR22, ADAM30, TRA2B, HCRT, RSPH3, NPBWR1, KRT8, TMEM150B,
CIRBP, IRF8, SENP7, CYBB, AFP, MTIF2, BLOC1S2, PCDH17, STOX1, PLEKHA3, CPA4, C17orf58, MOSMO, PRRX1, DHRS9, ARVCF, PHC3, ITIH1, DNAJB9, C1QTNF7, SLC1A4, FGD6, PPAN, ARMC2, LMOD3,
PRF1, SLC9B2, ZNF726, FDX1, POT1, TDRD6, PRPF19, MRPL37, TOX4, FBXL18, ANKRD9, FAM221B, LY96, CEBPA, CIB2, TRHR, CTXN2, CDH23, MPZL1, FGFRL1, TRIM55, AP4M1, GPR17, TNFRSF8, CST5,
GRID1, SLC13A5, FER1L5, ADCK5, TMEM86A, ESR1, SPATA9, ZBTB34, RPP40, TRH, CCT6B, RFXANK, EED, ERG, ARHGAP4, NEU2, NPVF, MRPL43, HNF4G, PUSL1, OR4K5, FTSJ3, CFAP74, FAM209B, SH3BP5L,
SCN7A, ZBTB21, C18ORF21, PRMT1, CD180, PACC1, GUCD1, BMP10, TENT5A, DDX24, ARMC12, DCP1B, SPINK5, CYB5D1, NR5A1, CCDC15, ALX1, PIERCE2, XPO1, NKAPD1, KLHL36, NEO1, GRTP1, TRPM5, ASB15,
POLDIP3, CCDC182, ZNF205, PLAC8L1, PRAP1, HOXA4, COL22A1, NUDT16, ESR2, MTIF3, RPS15, DOCK7, RRM2B, ART5, CHRM5, TRIM66, TMEM183A, NUP205, UGT1A4, PGRMC1, SYT4, FAP, ADAM17, PDS5B, RINL,
MESD, ATP13A4, CTH, POLD1, SHC1, MMP7, GLP1R, GDF15, GLG1, STXBP4, CD300LB, ARID3A, ZNF267, CCNC, CDK18, RBM14, USP27X, ALOX15, MAP3K11, HMGCLL1, RWDD3, AMT, MFSD2A, ALK, ARL5B,
TCF21, LOC102288414, CD79B, SYT6, GIMAP8, YDJC, RPL3L, AQP8, TPMT, PNMT, UGT2B7, PDGFRA, ATP1B4, AVP, WSB1, CREB1, TXNDC2, SLC10A1, CDC7, TMPRSS15, FRMPD2, SGCZ, PRPSAP2, CCNJ, RPS21,
RNF224, TMEM175, AMY2B, POLR1D, MSH4, PRSS50, SELENBP1, DLL1, KCNA5, MYG1, KDELR2, BARX2, VCPKMT, IQCB1, SSR4, ERP29, SFXN1, FMNL3, PRELID1, NMRK1, MAIP1, USP34, TMEM190, GLIPR2, KCNK16,
ZNF25, COL9A2, IFNLR1, ALDOB, GRIK1, BRWD1, EPM2AIP1, RNASE10, IFNE, AAMP, ZMYND19, RING1, RPN2, N4BP2L1, PNOC, SEC61A2, SRPK3, GNAI2, ISL1, KLF4, MYCL, IRAK1BP1, CALCR, SPEF2, SEMA6C,
SNCAIP, BAK1, MARCHF7, N4BP1, HESX1, RPP30, KIRREL2, IFIT1, CRYBG2, CYTH2, TBL3, IL13RA2, SNX31, KDM5A, OR51I2, FRAT1, COL25A1, FCRL5, PFDN4, SNX4, DNAH1, TGFB1, MKNK1, PAFAH1B2, PARP8,
DNTT, HSD11B1, PRG3, CAPZA3, RHBDD2, TUBAL3, DBR1, FBXO10, SLC28A3, LENG9, EIF3H, ALX3, CUL4A, MPV17L2, MAP6D1, GALR2, ZNF483, UBE3A, AGBL2, PASK, RIPK1, MEMO1, CHAF1B, IFT74, RETN,
REG4, RAB31, SLA2, RFC5, ECEL1, FBXO17, ST7, HIP1R, FABP4, TGDS, GBP5, MDFI, PCCA, GAN, DLG5, CDC42EP2, ZFR, KISS1R, SLC25A34, NOS3, PCYOX1, SPX, BOC, PLA2G3, SETD1A,
GAD2, C9orf40, HAP1, RTL3, BPI, FSTL5, MORC3, NMUR2, CCL4, CD99L2, POLI, HPF1, MARCHF3, VPS72, NAT8, MRM3, NKAIN2, COL15A1, TEAD2, NLRP3, BANK1, ANKRD22, PTGES3L, SDR16C5, CRTC3,
ODAPH, ELF1, ZNF879, SLC8A3

Low expression (464):
PPP4R3B, NLRP2, CCNO, OTOP1, RBPJ, MTHFD1L, MAGEB18, CCR9, CLRN1, IKZF5, PRR29, TIPRL, CRTAM, PRCP, SLC25A46, PLEK, GBP6, C3, YEATS4, RBIS, ZNF438, ABCD2, CFLAR, IGFBP6, ZNF770,
OSR1, TPX2, SUCNR1, ADAT2, CFL1, CDC42BPG, ADGRF2P, PSD4, OR5I1, DNA2, STARD13, ORC6, WDFY2, TRIM6, OR11A1, GPX6, F7, GNA13, BARX1, IRF4, FHIP1A, ARMC3, GARIN5B, RAB3IP, PIBF1,
HEPH, MFRP, PARP10, SMAD3, CSNK1G3, GPAM, LRBA, OSM, CA5B, TSTD1, MYOG, LOC100652824, LOC101928761, ASCC1, TEX55, AFF1, PCYT1A, FAF1, GPX7, NFATC4, MLXIP, SP7, SOCS4, ADTRP, FSIP1,
NCF1, SYVN1, GDF9, SKIC2, TKTL2, USP44, PSENEN, HMGCL, HARBI1, NRN1L, MYBPHL, SCNN1B, ERF, OR4E2, LRRTM3, OTC, ORC1, MZB1, FBXO46, RGS14, CYB5D2, CD2, ACOT8, PDE6A, CPS1,
CDC37, HSD17B1, DHPS, DIABLO, PACSIN3, KDM4C, KYAT3, GPR157, SGMS2, HSPB1, RECQL4, MAN2A1, CCR8, PTCD3, TIMM21, ZNF780B, BRI3, CPXCR1, UTP14A, ZC3H4, CCDC33, FAAP24, SNX17, MANEA, EPHX4,
OXGR1, AOPEP, G6PC2, SEC14L3, KLHDC7A, SLC35D4, ALG1, UTP25, SLC7A6OS, KRT76, MOCOS, STAG1, DNAH14, SLC25A37, OCSTAMP, CCNE1, LDLRAD3, GPR174, EDARADD, COQ6, INTS6L, PTCHD4, ANKRD12, BDKRB2, GK,
MYO5B, ZNF282, ARL6IP6, RAMAC, ACP3, PABPC4L, ACKR4, ZBTB10, FAM228B, GFRAL, FBXO27, MTPAP, MAPK13, RUSC2, ACTN4, TNFRSF25, HSPBAP1, MAP3K13, PAIP1, MKNK2, PEX26, PLEKHG5, VWDE, TBP, GLRX2,
NETO2, RNF181, B3GALT4, TTLL6, CALU, CFAP251, SUN2, NOX1, SKI, CCDC166, PCGF3, EHMT2, MDFIC, EPHA2, EGLN3, DTL, DPPA5, DOCK8, IFNGR2, TRIM47, TASL, ANTXR1, CRIPT, BIRC7, MANBAL,
LTB, BMP5, ABCA6, SELENOI, RANBP6, C12orf42, A4GNT, CFAP221, OVOS2P, PPP1R14D, UFM1, MRPS2, AADACL4, OR2V2, ZFAND2B, H2BC18, LRCH4, PRSS38, ACYP1, OR9A2, FNTB, TIRAP, PRPF8, TRIM33, PABPC1,
PHPT1, AMBN, TREML1, CBX6, KRT82, GRAMD2A, PACRG, MRO, KCNK6, ZKSCAN3, LAMTOR3, TSEN54, CLEC12B, LRRC61, MCCC1, CCT8L2, TNFSF12, NIF3L1, PCGF5, KDM7A, ZNF8, CLEC4F, WASHC5, SEPTIN5, STAB2,
NT5C1A, KCNU1, ZNF175, MAN1C1, FBXO40, TNMD, SCRN3, PRADC1, RAB11B, RDM1, SF3B3, SUPT4H1, PRICKLE3, NAALADL2, GNB5, PNPLA5, P2RX4, POLL, COQ8A, CDC42BPB, PIH1D1, ACTR6, HSPB2, COIL, ETFB,
ACAT2, PODN, GXYLT2, CD109, PPARGC1B, SSU72, FCSK, SLCO4A1, ARHGAP15, SCUBE1, NUFIP2, APAF1, ACOT4, TMEM69, EFCAB14, BZW2, MOB3C, SLURP1, TMEM170A, LSR, ZNF367, MLXIPL, ATP6V1G3, WDR44, RNF182,
FAM90A1, NUDT17, REEP4, VAV2, FBXW7, MRE11, TAS2R39, ZBTB17, GINS4, DPP3, SFRP1, PLA2G4B, POP5, APOBEC2, ADCY9, GPCPD1, AHNAK2, MRPL55, CYP2R1, ST3GAL6, UBE2G1, PAQR3, LYPD8, DNAI1, MIX23,
FBLN7, CDKN2A, TCIM, ACTC1, POFUT4, NPHS1, VWA3B, PRR14L, MAPK14, NKPD1, PRAM1, HES2, TMCO4, KLHL31, POU2F3, NELFE, ZFAND5, MSANTD1, PRRG2, PFKFB2, GRIN2A, ATP6AP2, COL8A2, CIMAP1A, MED26,
CENATAC, SPIC, USP42, PDGFB, POLR1F, HAUS7, TRADD, PXMP4, CNIH4, XPOT, BOP1, CRBN, ZNF691, NDUFA1, ASGR1, GZMK, EIF3K, NFIC, UEVLD, TEP1, EIF5B, DDX49, LRRC10B, SF3B4, ADORA1,
IGFN1, TIMD4, PBX2, MBD1, CSTF1, DIO3, TRAK1, CLPB, CCDC13, SEMA3E, VNN1, COPS9, SCARF2, CCNG2, BMPR1B, SPECC1, SHPK, ZAR1, SHISAL2B, ENDOV, MELTF, CBY3, MLLT10, RNASEH2B, C1R,
APOA2, FBXL15, JMJD6, PDCD10, TEDC2, PCK1, COLGALT2, MANBA, MTHFD1, RABGAP1, C5orf52, KCTD14, GPR18, CENPO, GLT1D1, TICAM2, LIM2, RAB23, OR2C1, CATSPERD, ACBD7, TRIB2, ADGRA2, ZSWIM8, GPHB5,
NAPG, SCGB1A1, TPCN1, FMR1, CCDC174, XKR8, ANKRD33B, WDR70, C11orf87, UBE2Q1, SOAT1, PFKFB1, PFAS, FBXO16, TAF1B, OPA3, EIF1AD, TNNI2, NAPSA, TG, FUT2, KIAA1614, GZMA, OAZ3, SLC38A9,
ZNF608, PRDM15, HHIPL2, SCN11A, GLT8D2, ATP6V1H, PRRT3, CFP, AMN, PP2D1, STX19, BLZF1, POLDIP2, EML4

Set: lateral posterior nucleus
A narrow strip of cell groups on the dorsomedial surface of the thalamus. It includes the lateral dorsal nucleus, lateral posterior nucleus, and the PULVINAR. (BRENDA Tissue and Enzyme Source Ontology, BTO_0004351)
